neutral amino acid transport (GO:0015804)
Drosophila melanogaster, FlyEnrichr library GO Biological Process GeneRIF

Set type: genes linked to the term through PubMed papers that mention both

Genes (21):
- 14-3-3epsilon (14-3-3epsilon)
- 14-3-3zeta (14-3-3zeta)
- borr (borealin-related)
- CD98hc (CD98 heavy chain)
- DAT (Dopamine transporter)
- Delta (delta)
- hpo (hippo)
- IKKepsilon (I-kappaB kinase epsilon)
- JhI-21 (Juvenile hormone Inducible-21)
- Klp61F (Kinesin-like protein at 61F)
- kuk (kugelkern)
- mah (mahogany)
- mnd (minidiscs)
- N (Notch)
- Naa15-16 (N(alpha)-acetyltransferase 15/16)
- neur (neuralized)
- Oamb (Octopamine receptor in mushroom bodies)
- por (porcupine)
- shrb (shrub)
- wls (wntless)
- yki (yorkie)
